Organism: Homo sapiens
Source: Enrichr library Rummagene signatures
Set type: gene sets mined from supplementary tables of open-access papers
Resource: https://rummagene.com/

Labelled up (53):
ABL2, ADAMTS19, ADAMTSL1, AEBP2, CDH2, CDH3, CDK5RAP2, CSTF2, DCC, DST, EFNB1, ELAVL2, EN2, ENC1, EPHB3, ETV1, FGF1, FGF4, FOXO1, GCM1, GLIS3, JAK2, KLF17, LHX2, LIMA1,
LMO4, MAPKBP1, MEIS2, MYH9, MYO10, NEO1, NEUROG2, NFE2L2, NFE2L3, PBX3, PCDH19, PCDH8, PHC2, PHF21A, PRKN, RNF19A, ROBO1, RYK, STMN1, TCF15, TGIF1, TMIGD1, TRIM25, TRIM44, TRIM75,
UNC5B, VGF, ZIC2

Gene list: PMC3564263-msb201265-s7.xls-Up-regulated genes-System Development
Study: PMC3564263
